# Kinome_610

Organism: Homo sapiens
Source: DSigDB
Evidence: kinase inhibitor profiling, Roche panel

Targets (1):
- AURKB (aurora kinase B): Ki 12.5893 nM
